Organism: Mus musculus
Source: MSigDB 2026.2.Mm, Mammalian Phenotype Ontology

Members (70):
Espl1, Taf10, Cdc73, Smad4, Max, Cops2, Fntb, Zc3h4, Zfp24, Zpr1, Ruvbl1, Cops8, Mtor, Rad51, Prpf19, Serpinb5, Klf5, Rptor, Cenpe, Chordc1, Tardbp, Cdx2, Cdc45, Recql4, Smg6,
Gata6, Sall4, Pelo, Palb2, Pold3, Txn1, Gins4, Grb2, Gadd45gip1, Dab2, Ddx11, Thap11, Ezh2, Mcrs1, Pold1, Mcm4, Psmd4, Terf1, Cops5, Gins1, Kat8, Ahctf1, Smarca5, Ncapg2, Lin9,
Med28, Prmt5, Sprtn, Mad2l1, Ptpmt1, Chek1, Sbds, Setdb1, Nbn, Zfp830, Smarcb1, Stat3, Tex10, Fgf4, Top3a, Mis18a, Hspa5, Hsd17b12, Tsg101, Paxip1

Gene list: MP_ABNORMAL_INNER_CELL_MASS_PROLIFERATION
any anomaly in the ability of the inner cell mass population to undergo rapid expansion by cell division
Exact source: MP:0004966
